Organism: Homo sapiens
Source: Enrichr library BioPlex 2017
Set type: proteins that physically interact with the named protein or belong to its complex
Resource: http://bioplex.hms.harvard.edu/

Genes (54):
AMER1, ARFGAP1, AUNIP, C11ORF48, CALCOCO1, CELA2B, CEP192, CNOT12, CNOT8, COPRS, DICER1, DNAAF8, ENTR1, EPS15, EPS15L1, FAM131B, FEZ1, HEATR5B, ITPKC, KHDRBS2, KIRREL2, KLRG2, LIMD1, MTMR3, MTMR4,
MYCL, NFKB1, OSBPL3, OSBPL6, PAK5, PASK, PEAK1, PLA2G10, PPP6R2, PPP6R3, PRKCSH, RAPGEF6, REL, RPIA, SCYL1, SETD2, SH3GL1, SNX18, SNX9, SORL1, SYNRG, TACC3, TARBP2, TNRC6C, TP53,
TPX2, USP47, WAPL, WDR62

Gene list: AURKA
